Transcription factor: Ebf2 (early B cell factor 2) (part 4 of 5)
Species: Mus musculus
Database: UniBind robust binding sites
Method: ChIP-seq peaks with a well-placed motif match, within 1000 bases of a transcription start site; from most of the collection's experiments

Genes with a site, most supported first, continued:
Mir6944, Ddx41, ENSMUSG00000114633, Fam193b, B4galt7, Txndc15, Pitx1, Gm28760, Gm10782, ENSMUSG00000110477, ENSMUSG00000114604, Tgfbi, Spock1, Klhl3, Idnk, Gm48295, Kif27, Qng1, Gm34354, Golm1, 4921517D22Rik, ENSMUSG00000114490, A530065N20Rik, Gm48500, Dapk1,
4930486L24Rik, Gm3325, Zfp808, Gm3604, ENSMUSG00000095876, Gm49359, Zfp934, Zfp1008, ENSMUSG00000095020, Gm5141, Aopep, Gm47602, Mir27b, Mir23b, Zfp367, Gm47513, Cdk20, ENSMUSG00000113696, ENSMUSG00000110393, Gm10775, Ptdss1, Mterf3, Gm17039, Gm28044, Zfp953,
Zfp874b, Zfp87, Gm26965, Gm37122, ENSMUSG00000106556, Tent4a, ENSMUSG00000113299, Gm48819, Ube2ql1, ENSMUSG00000113573, Adamts16, Gm36529, Irx1, Gm47902, Lpcat1, Gm8062, Cep72, Gm8227, ENSMUSG00000112964, Cast, Glrx, Gpr150, Gm3963, Gm28526, ENSMUSG00000114554,
Adgrv1, Lysmd3, Polr3g, Mblac2, Cetn3, ENSMUSG00000097793, Mef2c, ENSMUSG00000050334, Gm55122, ENSMUSG00000114379, Hapln1, Vcan, ENSMUSG00000106360, Gm47521, Dhfr, Ankrd34b, ENSMUSG00000090907, Thbs4, Mtx3, Dmgdh, Bhmt2, Gm15907, Gm32351, F2rl2, Iqgap2,
Gm48133, Fam169a, ENSMUSG00000097932, 5330416C01Rik, Rps18-ps6, ENSMUSG00000114348, Gm21976, Foxd1, Gm29501, ENSMUSG00000114689, Gm47057, Map1b, Cartpt, Ocln, Cdk7, 4933416M06Rik, Gm47533, Gm47008, ENSMUSG00000064455, Gm16416, Gm47851, Nln, Sgtb, Adamts6, Cwc27,
Srek1ip1, Gm25631, Rnf180, Htr1a, Dimt1, Kif2a, ENSMUSG00000098836, Mir582, Gapt, Gm15287, Map3k1, ENSMUSG00000114361, Cspg4b, ENSMUSG00000088814, Gm6035, Emb, Gm17509, Hcn1, Gm47336, Paip1, Hmgcs1, Dnase1l3, Abhd6, Cfap20dc, 4930455B14Rik,
Gm41096, Gm48438, Gm48595, Gm48602, Gm48600, Gm48603, Cep15, Gm49355, Fezf2, Atxn7, Thoc7, Or2t1, Il3ra, Gm48860, Slc4a7, Ngly1, Oxsm, Gm48163, Gm48320, Gm48321, Ube2e1, ENSMUSG00000093814, Gng2, Saysd1, Gm48395,
Mss51, Myoz1, Sec24c, Pofut4, Camk2g, Gm30108, Comtd1, A430057M04Rik, Gm29626, Kcnma1, Polr3a, ENSMUSG00000072686, Gm47907, Anxa11, ENSMUSG00000098609, Gm2178, Slmap, Pde12, ENSMUSG00000096052, Mir7672, Arhgef3, Gm49616, Ccdc66, Erc2, Cacna2d3,
Il17rb, Chdh, Cacna1d, Tkt, Sfmbt1, Itih3, Nek4, Glt8d1, Spcs1, Uqcc5, Sema3g, Bap1, Phf7, ENSMUSG00000115311, Sh3bp5, ENSMUSG00000089241, ENSMUSG00000057606, ENSMUSG00000088487, ENSMUSG00000090459, Gm48914, Drgx, Vstm4, Ptpn20, Gdf10, Gdf2,
Npy4r, Shld2, Gm49012, Cdhr1, Gm47971, Nrg3, ENSMUSG00000088714, Dydc1, ENSMUSG00000115354, Gm15765, Ero1a, Gm49125, Ddhd1, Mir5131, Gm37257, Bmp4, ENSMUSG00000115828, 4933425B07Rik, Gm49319, Gm48917, Gmfb, Cgrrf1, ENSMUSG00000061510, Gm18811, Gch1,
Dlgap5, Fbxo34, Atg14, Gm49307, Otx2os1, Otx2, Gm49154, Gm48940, Slc35f4, Gm48950, Gm8417, Or4q3, Gm49342, Pnp, Rnase4, Ang, Rnase1, Ndrg2, Gm16617, Tmem253, Chd8, Gm43766, Trdv3, Gm43434, Traj44,
Traj43, Traj36, Traj32, Traj17, Traj15, Traj14, Traj13, Traj5, Traj4, Dad1, Abhd4, Or6e1, Gm43304, Lrp10, ENSMUSG00000115767, Rem2, Ajuba, 4931414P19Rik, Cdh24, Gm17606, Acin1, Cebpe, Homez, Il25, Ngdn,
ENSMUSG00000072492, Thtpa, Ap1g2, Jph4, Carmil3, Cpne6, Gm15932, Rnf31, Psme2, Irf9, Tm9sf1, Gm49747, Nfatc4, Cpap, ENSMUSG00000089840, Ift88, Micu2, ENSMUSG00000097303, Fgf9, Gm25614, Shisa2, Gm19716, ENSMUSG00000021983, 4930563I02Rik, Gm47694,
Amer2, Spata13, C1qtnf9, Tnfrsf19, ENSMUSG00000115627, Gm37820, Dleu7, Gm4131, Gm5802, ENSMUSG00000114571, Fam124a, Serpine3, Neil2, Gata4, Mtmr9, Xkr6, Pinx1, Sox7, 9630015K15Rik, Msra, Mir124a-1, Kif13b, Gm48299, Gm48433, Zfp395,
Gm48449, Scara5, Adam2, Trim35, 1700001G11Rik, Stmn4, Kctd9, Cdca2, Gnrh1, Mir6539, Dock5, Gm47212, ENSMUSG00000114396, Adamdec1, Stc1, ENSMUSG00000114833, Ccar2, 9930012K11Rik, ENSMUSG00000106195, Hr, Fhip2b, Fgf17, Gfra2, 4930434J06Rik, Htr2a,
ENSMUSG00000115002, Siah3, Cog3, Gpalpp1, Nufip1, Ccdc122, Lacc1, Gm49003, Dnajc15, Fam216b, Naa16, Kbtbd7, Gm49046, Gm9275, Bora, Mzt1, Gm41230, ENSMUSG00000115821, Commd6, Uchl3, Fbxl3, Ednrb, D130079A08Rik, Rbm26, 4930449E01Rik,
Gm48972, Slitrk5, Gm49000, Gm31072, 1700100I10Rik, 4930505G20Rik, Sox21, Sox21os1, Abcc4, Uggt2, Gm16835, Hs6st3, ENSMUSG00000115146, ENSMUSG00000097903, Farp1, Slc15a1, Dock9, Ubac2, ENSMUSG00000102112, Zic5, ENSMUSG00000075465, ENSMUSG00000082738, 1700024B18Rik, Gm10250, Ptger4,
ENSMUSG00000114998, Gm2150, Gm20957, Gm49095, Dab2, Fyb1, Egflam, Gm16029, Gdnf, Lmbrd2, Skp2, Ugt3a1, Prlr, Brix1, Rad1, Gm17044, Rai14, 4930556M19Rik, Gm29742, Sub1, ENSMUSG00000115441, Cdh12, Gm49191, ENSMUSG00000115607, Gm48996,
Gm49267, Gm6330, Mir7117, Otulinl, Gm49296, Cmbl, Gm49285, Tspyl5, Laptm4b, ENSMUSG00000115808, Nipal2, Kcns2, Stk3, ENSMUSG00000088786, ENSMUSG00000115811, Ankrd46, Ywhaz, Gm49282, Gm34529, Zfp706, Gm26766, Gm15941, Odf1, Gm35248, Gm41307,
Mir6951, Atp6v1c1, ENSMUSG00000115070, Fzd6, ENSMUSG00000097875, Rims2, Dpys, Lrp12, Gm33251, ENSMUSG00000097805, Rspo2, Eif3e, Trhr, Eny2, Nudcd1, Ebag9, Kcnv1, Trps1, Mir1907, Tnfrsf11b, Mal2, Gm18787, Gm49257, Gm49210, ENSMUSG00000061490,
Washc5, Nsmce2, Trib1, ENSMUSG00000098308, Gm20740, Gm20405, Dnaaf11, Ndrg1, Mir30d, Gm37296, Chrac1, Slc45a4, Adgrb1, ENSMUSG00000093340, Mroh4, Psca, ENSMUSG00000101132, Gm37042, ENSMUSG00000116365, Ly6h, Gm15945, Zc3h3, Gm9568, Zfp623, Ccdc166,
Sack1h, Mir1942, Mir6953, Oplah, Hgh1, Tssk5, Mir6954, Scx, Hsf1, Bop1, Catsperq, Fbxl6, Slc52a2, Tonsl, Foxh1, Slc33a2, Lrrc24, Zfp7, Gm49527, Commd5, ENSMUSG00000095245, Apol10b, Gm8221, Txn2, ENSMUSG00000097057,
Gm49490, ENSMUSG00000068226, Elfn2, Card10, ENSMUSG00000084864, Pdxp, Gm10865, H1f0, Gm49544, Galr3, Micall1, Gm10863, Slc16a8, Lgals1-ps2, Maff, Tmem184b, Csnk1e, Cby1, ENSMUSG00000116125, Pdgfb, ENSMUSG00000088219, Syngr1, ENSMUSG00000115962, Gm31369, Sgsm3,
8430426J06Rik, Slc25a17, Rbx1, Tef, Gm17597, Gm49488, Gm49489, Shisa8, Tnfrsf13c, Septin3, Pheta2, n-R5s41, Gm20324, Tcf20, Mir3080, Gm17206, Rrp7a, Bik, Mcat, Scube1, Efcab6, Sult4a1, ENSMUSG00000116072, Parvb, Shisal1,
ENSMUSG00000116409, Phf21b, Mir1249, Siral2, Fbln1, Atxn10, Gm49539, Lncppara, Pkdrej, Gtse1, Gramd4, ENSMUSG00000088357, Gm49464, Gm49470, Zbed4, Creld2, Alg12, Trabd, 1810021B22Rik, Mapk12, Plxnb2, Ppp6r2, Adm2, Miox, Tymp,
Cimap1b, C230037L18Rik, Shank3, Syt10, Alg10, Mir7648, Kif21a, Muc19, Cntn1, Pdzrn4, ENSMUSG00000109770, Gxylt1, Zcrb1, Pphln1, Adamts20, ENSMUSG00000095169, ENSMUSG00000115699, Gm17546, ENSMUSG00000092978, Arid2, Slc38a2, Gm38144, Slc38a4, Rpap3, Endou,
Tmem106c, Col2a1, Or10ad1c, Or10ad1, Gm44579, Kansl2, Gm34152, Drc2, Wnt1, ENSMUSG00000097414, Kmt2d, Prph, C1ql4, Nckap5l, Bcdin3d, Faim2, Aqp2, Aqp5, Aqp6, ENSMUSG00000116250, Gm17349, ENSMUSG00000115938, Gpd1, Cox14, Gm16537,
ENSMUSG00000077443, Slc11a2, Gm5475, Csrnp2, 1110013H19Rik, Galnt6, ENSMUSG00000115912, Scn8a, Gm16031, Atg101, Krt80, Krt7, Gm671, Krt1, Soat2, Slc61a1, Espl1, Gm49479, Gm49480, Pfdn5, Myg1, ENSMUSG00000088286, Sp1, Tarbp2, Npff,
D930007P13Rik, Smug1, ENSMUSG00000080485, Gm15539, Trap1, Adcy9, Dnaja3, Anks3, Dnaaf8, Ppl, Eef2kmt, ENSMUSG00000008658, Gm24579, Tmem114, Abat, Hapstr1, Gm30567, Grin2a, Tvp23a, Clec16a, Prm3, ENSMUSG00000116274, Snn, Txndc11, ENSMUSG00000076258,
Gm6305, Gm15897, ENSMUSG00000115936, Shisa9, Ercc4, Mrtfb, Ntan1, ENSMUSG00000099314, Myh11, Prkdc, Mcm4, Cebpd, Yars2, Fgd4, Igll1, Ypel1, Mir301b, Ccdc116, Ydjc, Hic2, Gm49573, Aifm3, P2rx6, Lrrc74b, Fam246a,
Ess2, Prodh, Rtn4r, Zdhhc8, Comt, Txnrd2, Gm49588, Tbx1, 4930588K23Rik, Septin5, Gm49601, Cldn5, Hira, Mrpl40, Yeats2, Parl, Cyp2ab1, Abcc5, Eif2b5, Abcf3, Gm15760, Camk2n2, Psmd2, Fam131a, Clcn2,
Gm9697, Ehhadh, Tmem41a, Liph, Igf2bp2, Tra2b, Mir6362, St6gal1, Masp1, Rtp4, Gm45338, Rtp2, Gm49518, Gm41434, Mir28a, ENSMUSG00000098103, Cldn1, Uts2b, Fgf12, 4632428C04Rik, 9030404E10Rik, Hes1, ENSMUSG00000097621, Cpn2, ENSMUSG00000116570,
Gm49757, Gm49756, ENSMUSG00000087605, Gm46560, Dlg1, Pigz, Gm49731, Pak2, Nrros, Wdr53, Fbxo45, Tfrc, Gm23916, Snx4, 1700007L15Rik, ENSMUSG00000116916, Ccdc14, E130310I04Rik, Mylk, Adcy5, Pdia5, ENSMUSG00000052192, Parp9, Dtx3l, Kpna1,
ENSMUSG00000086324, Casr, Iqcb1, Eaf2, Golgb1, Gm49599, Fstl1, ENSMUSG00000084602, Nr1i2, Popdc2, Poglut1, Tmem39a, ENSMUSG00000081651, Upk1b, Lsamp, Gm37946, Zdhhc23, Gramd1c, Sidt1, Boc, Gtpbp8, Btla, Tagln3, Plcxd2, Nectin3,
ENSMUSG00000064932, Morc1, Cip2a, Dzip3, Gm18694, Cd47, ENSMUSG00000022639, ENSMUSG00000116919, Trmt10c, Senp7, Tomm70a, Cdc50c, Cldnd1, Arl6, 4930547E14Rik, Gm49622, 4930453N24Rik, Cggbp1, ENSMUSG00000045178, Cadm2, 4931420L22Rik, Gm49658, Rbm11, Hspa13, 4930578N18Rik,
Gm22268, Gm30726, E330011O21Rik, Cxadr, Btg3, D16Ertd472e, ENSMUSG00000116566, ENSMUSG00000084746, Mir155hg, Mrpl39, App, Cyyr1, Gm2541, Adamts1, Rwdd2b, Cct8, B130034C11Rik, Grik1, Krtap24-1, 4930553J12Rik, Krtap13-24, Sod1, Scaf4, Paxbp1, 4931406G06Rik,
Tmem50b, ENSMUSG00000085337, Dnajc28, Atp5po, ENSMUSG00000087190, ENSMUSG00000116608, Runx1, Gm49723, ENSMUSG00000116846, 1700029J03Rik, Gm49961, Cbr1, Cbr3, ENSMUSG00000116947, Pigp, Ttc3, Gm23692, Dyrk1a, ENSMUSG00000116822, Gm41505, Erg, Psmg1, Get1, B3galt5, Pcp4,
Fam3b, Mx2, Tmprss2, A630089N07Rik, ENSMUSG00000023795, Gm4829, Tiam2, Tfb1m, 1700102H20Rik, 3300005D01Rik, Tulp4, ENSMUSG00000058542, ENSMUSG00000076038, Tmem181a, ENSMUSG00000096780, Rnaset2b, Gm49721, Rsph3a, Gm1604a, Ccr6, T, 6530411M01Rik, 4930452A19Rik, ENSMUSG00000117290, Prkn,
Map3k4, 4732491K20Rik, Igf2r, Mas1, Gm26130, Acat3, Wtap, Afdn, Tcte2, Gm49936, Fam120b, Gm7177, Chd1, Rgmb, Zfp960, Lnpep, Zfp53, Zfp820, Zfp947, Zfp946, 6330415G19Rik, Zfp213, Zfp13, Mmp25, Bicdl2,
Cldn6, Gm53023, Grep1, Kremen2, Gm50071, ENSMUSG00000085185, Ntn3, Gm50062, Caskin1, Snord60, Rab26os, Pkd1, Tsc2, Nthl1, Nherf2, Npw, Ndufb10, Spsb3, Nubp2, Uqcc4, Unkl, Baiap3, Lmf1, Gng13, Chtf18,
Rpusd1, Mir6966, Metrn, Gm50367, Fbxl16, Stub1, Rhbdl1, Mcrip2, Wfikkn1, Prr35, D630044L22Rik, Capn15, 1700022N22Rik, Pgap6, Gm8225, Atp6v0e, Nkx2-5, Syngap1, Gm50295, Gm10505, Grm4, Gm16005, Pacsin1, Bltp3a, ENSMUSG00000117263,
Tcp11, Gm50238, Scube3, Fance, Tead3, ENSMUSG00000088022, ENSMUSG00000117084, Gm49839, ENSMUSG00000066170, ENSMUSG00000097714, ENSMUSG00000095947, Armc12, Gm41506, Mapk13, Gm49868, Kctd20, ENSMUSG00000098994, Pi16, Gm36199, Pim1, ENSMUSG00000117962, ENSMUSG00000103207, ENSMUSG00000118382, ENSMUSG00000118119, ENSMUSG00000118284,
Umodl1, ENSMUSG00000092731, Tff3, Tff2, Gm50102, Gm50107, U2af1, ENSMUSG00000097305, Gm50127, Brd4, Gm26549, Cyp4f39, Or10h28, Actl9, Ndufa7, Rps28, Kifc1, Daxx, BC051226, Zbtb22, Mir219a-1, Gm26940, Mir219c, Gm50335, Gm20493,
H2-Eb2, Btnl1, ENSMUSG00000083522, Tsbp1, ENSMUSG00000073420, Btnl6, Pbx2, Ager, Agpat1, Tnxb, Dxo, Whr1, Gm20547, Zbtb12, Ehmt2, Slc44a4, Lsm2, ENSMUSG00000073415, Ly6g6e, Ly6g5c, Prrc2a, Gm23442, Gm16181, Atp6v1g2, Nfkbil1,
Ddx39b, H2-Q2, Vars2, Flot1, ENSMUSG00000073405, BC023719, ENSMUSG00000092457, Trim39, H2-M9, ENSMUSG00000092298, Trim26, Gm25973, Trim15, Polr1has, Polr1h, Gabbr1, Or1o1, Or1o11, Or2n1, 9130008F23Rik, Cd2ap, Ankrd66, Pla2g7, Tdrd6, Slc25a27,
Cyp39a1, ENSMUSG00000088576, ENSMUSG00000090048, ENSMUSG00000096425, Drc5, Tmem151b, Nfkbie, Mymx, Capn11, Vegfa, ENSMUSG00000117109, Mrps18a, Polh, Xpo5, Polr1c, Yipf3, Lrrc73, Tjap1, Slc22a7, Gm47119, Ttbk1, Mir6976, Mea1, Klhdc3, Gnmt,
Cnpy3, Mrps10, Guca1a, AI661453, Cimip3, Mdfi, Gm25201, Gm15556, ENSMUSG00000021545, A730006G06Rik, Treml2, Trem2, Gm49893, Tspo2, Gm22978, Mocs1, Gm20540, Kif6, ENSMUSG00000117009, Tbc1d5, ENSMUSG00000102212, Satb1, 1700025K24Rik, Gm32055, Ebi3,
Shd, Mpnd, Ubxn6, Plin3, Ptprs, Znrf4, Rfx2, Acsbg2, Acsbg3, Gm49887, Khsrp, Dennd1c, Tnfsf9, Gm11110, Gm49856, Gm49862, 4930583I09Rik, Ralbp1, ENSMUSG00000117335, Gm49932, Rab12, Lama1, Gm49949, 2410021H03Rik, Dlgap1,
Gm20703, Gm9320, Gm49902, Ndc80, Mettl4-ps1, Spdya, Clip4, Gm49923, ENSMUSG00000090168, Galnt14, Dpy30, Birc6, Gm26124, Crim1, ENSMUSG00000117648, Heatr5b, Gpatch11, Gm6552, Hnrnpll, Galm, Tmem178, ENSMUSG00000097897, Gm19689, Pkdcc, ENSMUSG00000088193,
ENSMUSG00000117431, ENSMUSG00000117446, Thada, Plekhh2, 4930500A05Rik, Abcg8, Lrpprc, Six3os1, ENSMUSG00000099332, ENSMUSG00000117422, Gm30117, Gm54542, ENSMUSG00000071036, Epas1, Pigf, Cript, ENSMUSG00000117414, Epcam, Gm50041, Gm22542, Foxn2, Ston1, Kif5b, ENSMUSG00000117519, Rab18,
ENSMUSG00000117383, Mpp7, Gm7502, Ccny, Colec12, Rbbp8, Gm50069, Cables1, Mir1901, ENSMUSG00000097440, Npc1, Ss18, Taf4b, Aqp4, Gm10036, Gm50084, Dsc2, Dsg3, B4galt6, Trappc8, Klhl14, 4930426D05Rik, Asxl3, Nol4, ENSMUSG00000114088,
Zfp397, Zfp24, Galnt1, Mir187, Slc39a6, Syt4, Lims2, Myo7b, Iws1, Bin1, Wdr36, Wnt8a, Reep2, Gm50145, Matr3, Mzb1, Prob1, Spata24, Gm50318, Ecscr, Gm50405, Psd2, 4930471G03Rik, Pura, Ankhd1,
ENSMUSG00000117942, ENSMUSG00000103483, Pcdhgc3, Pcdhgc5, ENSMUSG00000118056, Pcdh1, ENSMUSG00000089983, Gnpda1, Spry4, ENSMUSG00000118257, Gm15336, Gm41708, Gm50396, ENSMUSG00000117674, Prelid2, Gpr151, Ppp2r2b, Stk32a, Eif3j2, ENSMUSG00000093208, Dcp2, Mcc, A930012L18Rik, Ythdc2, Kcnn2,
ENSMUSG00000118074, Trim36, ENSMUSG00000103616, Ccdc112, ENSMUSG00000046487, Tmed7, Eif1a, Ap3s1, Atg12, ENSMUSG00000117429, 9130209A04Rik, Gm5095, ENSMUSG00000117765, ENSMUSG00000118097, Dtwd2, Gm16283, Hsd17b4, Fam170a, Gm50457, Snx24, Ppic, Gm50366, Gm37828, Gm18087, Prrc1,
Adamts19, Dctn4, Cd74, Tcof1, Arsi, Camk2a, Cdx1, Hmgxb3, ENSMUSG00000093026, Mir378a, Grpel2, 1500015A07Rik, Ablim3, Sh3tc2, Spink7, Spink13, 2700046A07Rik, Napg, Txnl1, Wdr7, Fech, Atp8b1, Gm50352, Gm50354, Gm50353,
ENSMUSG00000114210, ENSMUSG00000118017, Alpk2, Gm50246, Oacyl, Gm50175, Grp, Rax, Gm50142, Gm24679, Gm50158, Gnal, Chmp1b, Prelid3a, Ldlrad4, Gm50219, Rab27b, 4930503L19Rik, Stard6, Mbd2, Gm31908, Mex3c, Elac1, Me2, Mapk4,
Gm9925, Cxxc1, ENSMUSG00000076229, ENSMUSG00000117754, Lipg, Smad7, Gm20544, Gm10532, Smad2, Katnal2, Pias2, Ark2c, A330094K24Rik, Pstpip2, Epg5, Slc14a1, 4931439C15Rik, ENSMUSG00000095883, Setbp1, ENSMUSG00000118301, Hsbp1l1, Ctdp1, Atp9b, Gm30288, Gm50290,
Mir5127, Galr1, Mbp, Gm52988, ENSMUSG00000118333, Gm50416, ENSMUSG00000118200, ENSMUSG00000118225, Cndp2, Dipk1c, ENSMUSG00000089760, ENSMUSG00000089744, Fbxo15, ENSMUSG00000118283, Gm46615, Gm50406, Tesmin, Ppp6r3, Lrp5, ENSMUSG00000117739, Gm50327, Unc93b1, Cabp4, Gpr152, Rad9a,
Gm30082, ENSMUSG00000093346, Syt12, Lrfn4, Top6bl, Sptbn2, Ccs, Ccdc87, Gm54420, B4gat1, Gm50388, Tmem151a, Gm50189, Gal3st3, ENSMUSG00000118263, Gm50208, Efemp2, Cfl1, Nscme3l, Gm31166, Rnaseh2c, Rela, Map3k11, Pcnx3, Scyl1,
Malat1, Gm37376, Neat1, Cdc42ep2, Capn1, Syvn1, ENSMUSG00000094281, Gm550, Batf2, Majin, Cdc42bpg, Nrxn2, Gm50151, ENSMUSG00000052188, Slc22a12, Mir5046, Gm53015, Rps6ka4, Esrra, Kcnk4, Ppp1r14b, Gm54798, Plaat5, Slc22a8, Chrm1,
Stx5a, Nxf1, Tmem223, Gng3, Asrgl1, ENSMUSG00000024658, Scgb2a2, Fen1, Tmem258, Syt7, Sdhaf2, Cpsf7, Tmem216, Cd6, Slc15a3, ENSMUSG00000118027, Prpf19, Zp1, Ms4a6b, Dtx4, ENSMUSG00000086213, Or5b94, Cntf, Zfp91, Lpxn,
Gm44505, Or9i2, Gm50348, Cep78, C130060C02Rik, Gna14, ENSMUSG00000118126, Gm50276, Carnmt1, Zfand5, 1110059E24Rik, Abhd17b, Entrep1, Fxn, Pabir1, Pip5k1b, ENSMUSG00000117979, Kank1, Smarca2, Kcnv2, Rfx3, ENSMUSG00000089952, ENSMUSG00000118165, Cdc37l1, Ric1,
A930007I19Rik, Ermp1, Brd10, Dkk1, Pten, ENSMUSG00000117664, Acta2, Gm26902, Ifit2, Slc16a12, Kif20b, Gm50140, Ankrd1, Gm50112, Fgfbp3, Btaf1, A330032B11Rik, Gm38345, Exoc6, Ffar4, Gm8717, Cyp2c52-ps, Ccnj, Opalin, Tll2,
Pik3ap1, Slit1, Frat1, Pgam1, Zdhhc16, Exosc1, Pi4k2a, Zfyve27, Sfrp5, Golga7b, Mir3085, Crtac1, Gm25216, ENSMUSG00000118354, Hps1, Gm16244, Cnnm1, Gm47936, Gm47938, Nkx2-3, Cpn1, Erlin1, Cwf19l1, Bloc1s2, Scd4,
Scd1, Wnt8b, Sec31b, Gm35460, Gm26644, ENSMUSG00000117823, Gm20395, 1700039E22Rik, Slf2, Sema4g, Mrpl43, Twnk, Kazald1, Tlx1, Poll, Dpcd, Oga, Kcnip2, Armh3, 4930505N22Rik, Pitx3, Fbxl15, Cuedc2, Actr1a, Sufu,
Cyp17a1, Borcs7, Nt5c2, Calhm1, Gm50339, Stn1, Gsto1, Gm45352, Sorcs1, Gm26629, Xpnpep1, 1700001K23Rik, ENSMUSG00000118369, Gm50394, Smc3, Gm50402, Gpam, ENSMUSG00000118099, Gucy2g, Gm31912, Gm17197, Casp7, Gm32492, ENSMUSG00000067063, Vwa2,
Trub1, Mir5623, ENSMUSG00000087002, Pnliprp1, ENSMUSG00000087956, Spmip5, Slc18a2, Gm29261, Emx2, Emx2os, ENSMUSG00000043623, Fam204a, Dennd10, Rpp38, Fam107b, Gm13216, Nudt5, Cdc123, Proser2, Gm13391, Celf2, Gm13219, Gm37866, ENSMUSG00000025783, Sfmbt2,
Gm13261, ENSMUSG00000102329, Il2ra, E030013I19Rik, Gm38014, C1ql3, Cubn, Gm38273, ENSMUSG00000076950, Nebl, Mllt10, Bmi1, Spag6, ENSMUSG00000081139, Carlr, Msrb2, Ptf1a, Ptf1aos, Etl4, Enkur, Thnsl1, Gpr158, Gm13327, Gad2, Abi1,
Acbd5, Pnpla7, Mrpl41, Noxa1, Gm13387, Nrarp, Nelfb, Cimip2a, Rnf208, Lrrc26, Dpp7, Abca2, Ptgds, Rabl6, Ccdc183, Kcnt1, Nacc2, ENSMUSG00000085545, Gm27196, Dnlz, Pmpca, Entr1, Gm13358, Egfl7, Mir126a,
Mir126b, Snora17, Sardhos, Brd3os, Fcnb, F730016J06Rik, Olfm1, Ppp1r26, Pierce1, Mrps2, Ak8, Spaca9, Ddx31, Gtf3c4, Barhl1, Cfap77, Med27, Rapgef1, Coq4, Trub2, Sptan1, Endog, Sh3glb2, 1700001O22Rik, Asb6,
BC005624, Hmcn2, Fubp3, Abl1, Gm13427, LOC139307843, Lamc3, Gm13609, ENSMUSG00000090157, ENSMUSG00000050592, Plpp7, ENSMUSG00000094382, Uck1, Golga2, Swi5, Ciz1, Bbln, Ptges2, Eeig1, St6galnac4, Eng, Ttc16, Ptrh1, Niban2, Gm13523,
Zbtb34, Mvb12b, Gm38389, Mapkap1, Psmd5, Traf1, ENSMUSG00000085599, Gm43128, Gm35202, Gm13446, Ttll11, Morn5, Ndufa8, ENSMUSG00000085141, Ptgs1, Or1u1-ps1, Rc3h2, Strbp, Gm44443, Gm27197, Lhx2, ENSMUSG00000108210, ENSMUSG00000082931, Psmb7, ENSMUSG00000083722,
Arpc5l, Golga1, Gm13463, Lrp1b, ENSMUSG00000098566, ENSMUSG00000098320, Lypd6b, ENSMUSG00000088825, Gm13488, Gm28639, Arl5a, A430018G15Rik, Stam2, Fmnl2, Galnt13, Gm25489, Ermn, Acvr1, Marchf7, Cd302, Rbms1, Psmd14, Dpp4, Ifih1, Kcnh7,
Scn2a, Galnt3, Gm28638, ENSMUSG00000081257, Cers6, Phospho2, Cfap210, Ssb, Ubr3, Myo3b, Gm13631, Erich2, Erich2os, Dcaf17, Mettl8, Dync1i2, ENSMUSG00000087789, ENSMUSG00000084794, Rapgef4, Map3k20, Rpl36a-ps4, Chn1os1, Chn1, ENSMUSG00000052371, Hoxd3,
Hoxd1, Mtx2, Ift70a1, Pde11a, Rbm45, Osbpl6, Sestd1, Zfp385b, ENSMUSG00000083691, Itga4, Itprid2, Ppp1r1c, Nckap1, ENSMUSG00000086436, ENSMUSG00000081801, Gm13684, Btbd18, Serping1, Slc43a1, Prg2, Cnot12, ENSMUSG00000085135, Or5ak22, Or8k1, ENSMUSG00000080752,
Or5t17, Or10ag52, ENSMUSG00000082225, Ptprj, Agbl2, Mtch2, Psmc3, Gm13778, Madd, Pacsin3, Lrp4, Zfp408, Mdk, Mapk8ip1, ENSMUSG00000086980, Syt13, Gm10804, Alx4, Gm13818, Gm13889, Alkbh3, Ttc17, 2810002D19Rik, Gm13905, Apip,
Pdhx, A930006I01Rik, Elf5, Cat, Abtb2, Gm13881, Fbxo3, 4931422A03Rik, Gm13870, Qser1, Eif3m, Gm11060, ENSMUSG00000098946, ENSMUSG00000099243, Wt1, Gm14014, Mpped2, Kcna4, Kif18a, Gm13924, Platr8, Ccdc34, ENSMUSG00000082512, Ano3, Or4k36,
Emc7, Grem1, Gjd2, Gjd2os, Meis2, ENSMUSG00000086462, Spred1, ENSMUSG00000045339, Bmf, Pak6, Plcb2, Bahd1, Gm14137, Spint1, Dll4, Gm14207, Nusap1, Oip5, Ndufaf1, Ltk, Tyro3, Sptbn5, Vps39, Capn3, Haus2,
Lrrc57, AV039307, Ttbk2, Ccndbp1, Zscan29, Tubgcp4, Ckmt1, Gm14000, Gm22953, Mfap1b, Wdr76, Duoxa2, Duox2, ENSMUSG00000081219, Coxfa4l3, Bloc1s6, Bloc1s6os, Cep152, Shc4, Cops2, Galk2, Atp8b4, Slc27a2, Gabpb1, ENSMUSG00000098024,
Astl, Adra2b, Fahd2a, Mall, Bcl2l11, Gm14010, Fbln7, ENSMUSG00000092719, Zc3h8, Gm14029, ENSMUSG00000086637, Cpxm1, Lzts3, Slc4a11, Atrn, ENSMUSG00000085566, Mir6973b, Hspa12b, Prnd, Rassf2, AU019990, Lrrn4, Bmp2, 4930545L23Rik, Gm14209,
Plcb4, Lamp5, Pak5, Gm36967, Snap25, Jag1, ENSMUSG00000085640, Btbd3, Gm14070, Kif16b, Pcsk2, Pcsk2os1, ENSMUSG00000085127, Ovol2, ENSMUSG00000084837, ENSMUSG00000082313, Zfp133-ps, ENSMUSG00000001768, Naa20, Crnkl1, Cfap61, Insm1, Kiz, Xrn2, ENSMUSG00000086509,
ENSMUSG00000099304, Gm24221, Sstr4, Thbd, Gm38221, ENSMUSG00000074737, 3300002I08Rik, Apmap, Abhd12, Nsfl1c, Snph, Tmem74b, Rspo4, Rspo4os, Mir1953, Slc52a3, Trib3, Nrsn2, Defb29, Defb21, Rem1, Cox4i2, ENSMUSG00000093306, Foxs1, Hck,
Pofut1, Plagl2, Mapre1, Efcab8, Bpifb2, Bpifa5, Bpifb5, Snta1, Cbfa2t2, Chmp4b, Eif2s2, a, Ahcy, ENSMUSG00000109877, Dynlrb1, Pigu, Mir695, Ggt7, Mmp24, Mmp24os1, Gm15557, Cpne1, Rbm12, Gm28036, Nfs1,
Romo1, Rbm39, Cnbd2, Scand1, Epb41l1, Gm14225, Aar2, Gm14169, ENSMUSG00000098750, Ndrg3, Mtcl2, Manbal, ENSMUSG00000077990, Gm23463, Vstm2l, Tti1, D630003M21Rik, Snhg17, Adig, Arhgap40, Ppp1r16b, 4933416E03Rik, Gm14223, ENSMUSG00000078955, Plcg1,
Emilin3, Gm29229, Ptprt, 9430021M05Rik, Gm14255, ENSMUSG00000082514, Gm14254, Oser1, Gdap1l1, R3hdml, Serinc3, 0610039K10Rik, Ccn5, Kcnk15, Rims4, Ywhab, Kcns1, Wfdc15a, Rbpjl, Matn4, Wfdc6a, ENSMUSG00000083740, Spint4, Wfdc3, ENSMUSG00000088226,
Ube2c, ENSMUSG00000086453, Tnnc2, Slc12a5, Gm14397, Cdh22, Elmo2, Slc2a10, Gm11462, ENSMUSG00000084816, ENSMUSG00000085618, Gm11467, Prex1, Trp53rkb, Cse1l, Ddx27, Znfx1, Zfas1, Gm25878, ENSMUSG00000098430, Gm11472, Gm14291, B4galt5, Spata2, ENSMUSG00000093476,
Pard6b, Gm52960, Gm14235, Mocs3, Dpm1, ENSMUSG00000093752, Kcng1, Sall4, Gm14261, Gm25214, ENSMUSG00000086348, 4930529I22Rik, Tshz2, Bcas1os2, Cyp24a1, ENSMUSG00000085158, Gm26489, Mc3r, Mims2, Cass4, Gcnt7, Bmp7, Rbm38, Gm20490, ENSMUSG00000087382,
Ankrd60, Stx16, Mir298, Mir296, Gnas, Gnasas1, Ctsz, Gm14410, Phactr3, 4930591A17Rik, Hrh3, Cables2, Ntsr1, Col9a3, Dido1, ENSMUSG00000087550, Bhlhe23, ENSMUSG00000085428, Mir124a-3, ENSMUSG00000098051, Nkain4, Gm14341, Chrna4, Eef1a2, Srms,
Gmeb2, Stmn3, Uckl1os, Tcea2, Rgs19, Myt1, Gm17308, ENSMUSG00000103881, Pex2, Pkia, Il7, Gm16685, C230057A21Rik, Zbtb10, Zfp704, Gm16337, ENSMUSG00000103698, Fabp5, Zfand1, Mir124a-2, Mir124-2hg, Pde7a, ENSMUSG00000074664, Nceh1, Ghsr,
Rpl22l1, ENSMUSG00000103827, Slc7a14, Gm37834, Zmat3, Gm37123, Gm37640, Actl6a, Usp13, Pex5l, Gm23214, Gm37398, Sox2ot, Dcun1d1, ENSMUSG00000085655, Smim43, ENSMUSG00000083388, Bbs7, Trpc3, ENSMUSG00000054779, Gm43820, Gm42752, Gm42753, Plk4, Mfsd8,
Abhd18, Gm2011, Gm22043, Platr4, ENSMUSG00000103843, Mir6379, Pcdh18, Noct, Elf2, Mgarp, 5031434O11Rik, Gm38200, Maml3, Gm10728, ENSMUSG00000104161, Gm2447, Lhfpl6, Gm42901, Gm43804, Gm23675, Frem2, Gm24851, Trpc4, Postn, Sertm1,
Ccna1, 4931419H13Rik, ENSMUSG00000080590, Gm42608, Tm4sf4, Gm26671, Pfn2, Tsc22d2, Rpl13-ps6, Igsf10, Gm38186, Gm37771, Gm38326, P2ry1, ENSMUSG00000103502, Dhx36, Plch1, Gm26850, A330015K06Rik, Gm5847, ENSMUSG00000065330, Ccnl1, Gm26442, Mlf1, Lxn,
Gm42568, Gm25919, 4930402C01Rik, Mfsd1, 1110032F04Rik, Gm17641, Rpl32-ps1, Serpini1, Pdcd10, Golim4, ENSMUSG00000088463, Gm10291, Gm37892, ENSMUSG00000103695, Asic5, Gucy1a1, Sfrp2, Mnd1, Fhdc1, Tmem154, Gm38313, Gm42812, Gm26343, Gm37025, Dclk2,
Kirrel1, Cd5l, Etv3l, Ntrk1, Sh2d2a, Prcc, Mrpl24, Crabp2, Nes, Naxe, ENSMUSG00000097280, Rhbg, Cct3, Tsacc, Paqr6, Mex3a, Mir1905, Arhgef2, ENSMUSG00000093390, 1500004A13Rik, Rusc1, Hcn3, Clk2, Entrep3, Thbs3,
Mir92b, Flad1, Shc1, Kcnn3, Adar, Hax1, Gm19710, Ltap1, Ubap2l, Ilf2, Snapin, Pglyrp4, Gm52952, Sprr2j-ps, S100a11, Them5, Gm38411, Lingo4, Tdrkh, Celf3, Tuft1, Pogz, Psmb4, Zfp687, ENSMUSG00000085956,
Gm24920, Sema6c, Bnipl, Cers2, ENSMUSG00000093424, Hormad1, Adamtsl4, Mir7014, Mrps21, C920021L13Rik, Vps45, ENSMUSG00000095260, ENSMUSG00000094812, Polr3gl, Nudt17, Gphr, Gja5, Bcl9, Prkab2, Gm18982, Gm43121, Gm42868, Gm42869, Ttf2, ENSMUSG00000083546,
Igsf3, Gm42938, Gm42538, Mab21l3, Casq2, ENSMUSG00000104685, Gm42677, Dennd2c, Gm43061, Syt6, ENSMUSG00000085754, Hipk1, Lrig2, ENSMUSG00000105659, Ppm1j, Rhoc, Mov10, Kcnd3, ENSMUSG00000074344, Wdr77, Atp5pb, Gm42890, Cimap3, ENSMUSG00000106093, Chil3,
Dram2, Cept1, ENSMUSG00000098108, Kcna2, Gm5279, ENSMUSG00000084640, Slc6a17, Alx3, Gm43233, ENSMUSG00000106426, Eps8l3, Gstm6, ENSMUSG00000089664, Gstm4, Gm12500, Amigo1, Atxn7l2, Sypl2, Mybphl, Gm22942, Taf13, Clcc1, Aknad1, Stxbp3, ENSMUSG00000105371,
ENSMUSG00000105509, Rnpc3, Gm22361, Dbt, ENSMUSG00000082394, Slc35a3, Gm42892, ENSMUSG00000097311, Dpyd, Gm10652, Rwdd3, Tlcd4, A730020M07Rik, Gm43607, Abca4, Gm43157, Gm9361, Dnttip2, Gm43569, Fnbp1l, Pde5a, Arln, 4933405D12Rik, Gm15400, Tram1l1,
Ndst4, Ugt8a, Gm43009, ENSMUSG00000086679, Gm25501, Gm42973, Larp7, Zgrf1, Fam241a, ENSMUSG00000074237, 6330410L21Rik, Rrh, Pla2g12a, Mcub, Sec24b, Col25a1, Gm43210, Gm43524, Gm42449, Sgms2, ENSMUSG00000106313, Npnt, Ints12, Gstcd, Ppa2,
Gm43254, ENSMUSG00000105595, Tacr3, Cisd2, Manba, 1700030L20Rik, ENSMUSG00000105327, Ddit4l, H2az1, ENSMUSG00000105676, Dapp1, Trmt10a, Mttp, 4930579F01Rik, Adh6-ps1, Adh5, Metap1, Rap1gds1, Gm43614, Gm33758, Gm43445, Gm43446, Selenof, Hs2st1, Col24a1,
Ddah1, 2410004B18Rik, Dnai3, Mcoln3, Ttll7, Gm37041, Adgrl2, ENSMUSG00000105797, Ifi44, Gipc2, ENSMUSG00000097293, Gm43859, AI115009, Pigk, ENSMUSG00000105023, Slc44a5, Erich3, Negr1, ENSMUSG00000085084, Gm6520, 1810013D15Rik, Cth, Srsf11, Lrrc40, Gm43362,
Lrrc7, Plag1, Chchd7, Bpnt2, Fam110b, Gm23860, Ca8, Clvs1, Asph, Gdf6, Plekhf2, Gm11827, Ccne2, Tmem67, Gm24068, Osgin2, Gm37355, Mmp16, Cpne3, Ttpa, Ccnc, Pnisr, ENSMUSG00000107859, ENSMUSG00000046219, Gm11906,
Fhl5, Fut9, Manea, Gm11903, Map3k7, Casp8ap2, Mdn1, Ube2j1, 4933421O10Rik, Srsf12, Rngtt, Gm11934, Mob3b, Lingo2, Aco1, Ndufb6, Tmem215, Aptx, Ube2r2, Dcaf12, Kif24, Nudt2, Myorg, Dctn3, Il11ra1,
Phf24, Spata31g1, Pigo, Atosb, Unc13b, Gba2, Rgp1, ENSMUSG00000085351, ENSMUSG00000083417, Or13c7d, Reck, ENSMUSG00000086211, ENSMUSG00000102880, ENSMUSG00000086205, Fbxo10, Exosc3, Slc25a51, Gm12410, ENSMUSG00000085876, Tmod1, ENSMUSG00000088069, Foxe1, ENSMUSG00000087383, ENSMUSG00000082242, Anp32b,
Gabbr2, Gm12425, Col15a1, Msantd3, Tmeff1, Plppr1, Pgap4, Fsd1l, ENSMUSG00000089621, ENSMUSG00000081504, Frrs1l, Dnajc25, ENSMUSG00000092345, Gng10, Hsdl2, Snx30, Mup3, ENSMUSG00000085404, Zfp618, Akna, Tex48, Gm11217, Astn2, Brinp1, Gm11232
